Transcription factor: ZNF627 (zinc finger protein 627)
Species: Homo sapiens
Database: ChEA3 tissue library, circulatory
Content: genes co-expressed with the factor in samples of this tissue

Co-expressed genes (300):
KDM5B, AC092835.2, NBAS, COPB1, DHX40, TP53BP1, PPP4R1, ZNF625, NUP133, ZFYVE9, FBXO38, FOCAD, EIF4B, COPA, DOCK1, ZNF112, BCAT1, BBS12, KDM1A, PLLP, VIRMA, ZNF792, AL109923.1, CHD8, ASCC3,
COP1, ZSCAN20, WDR11, ZNF805, MFAP3, NCOA4, SLC16A1, PIK3R4, ZNF132, CAND1, SPECC1L, CCNG1, SEC23A, GDI2, H4C5, MTMR4, IFT70A, ATXN7L3B, RP11-511P7.4, KLHL11, HDLBP, VIPAS39, EML1, XPNPEP1, RP11-192M23.1,
LSM11, H3C11, GPR151, RAF1P1, DESI2, ZNF816, INTS4, ZNF140, FBH1, CERK, RP11-1070B7.3, ZXDA, KHNYN, RP11-598P20.3, ZNF879, PLCG2, RP11-635N19.2, IFT70B, RP11-317B17.4, H4C1, GTF3C3, EXOC4, H2BC12L, R3HDM2P1, TRAPPC11,
DHX8, NFU1P2, KDM5A, INTS8, MED23, PTK2, MYL6BP1, SETD3, LDHAL6B, TM9SF2, AQR, H2BC15, ZSCAN26, ITPR2, KRT18P31, RP11-98J23.2, SLC25A14P1, ZNF518B, ZNF443, DHX32, H2AC7, MYO1E, KRT8P29, GOLGA3, ZNF436,
GPR161, RP11-39E3.5, SMG8, H2AC21, EPB41L5, ATP6V1A, SKIC3, YEATS2, POLR2B, ECPAS, EIF2S3, CTF2P, CDK13, EXOC2, STX6, CDC42EP3P1, H3C6, H4C11, HECTD1, LRIG3, CLDN24, CAPNS2, KLHL9, ZNF322, SACS,
FBXO21, PLK2, DIP2B, MECOM, RP5-1065J22.4, CDCA4P4, CLTC, SLC2A3P4, H4C2, TRIM17, EIF2A, SLC9A7P1, POFUT4, IMPG2, H2AC12, RANBP6, SMG1P5, ZNF845, AF131215.1, FBXW11, SMG1P6, H4C16, RP11-170L3.4, ATP1B1P1, AC139103.1,
DUSP6, MEX3C, ST8SIA2, TNFRSF10D, LARS1, ZFP62, ANKRD27, BTBD10, CHD6, ZMYM4, DDB1, HBP1, DPRXP1, RP11-479I16.2, RP11-631M21.7, H2BC18, HEATR5B, PLD1, RPS3A, H1-2, EXOC1, H2BC5, CTD-2547E10.6, CYFIP1, SMARCAD1,
RPN1, AC096949.1, FBXO28, IMPG1, TNKS, H2BC21, RP3-522J7.5, H4C6, EIF4A2, WDR47, NSFP1, CAMSAP1, ZNF616, RETREG3, AC124312.1, CNTNAP3P2, GNPAT, SETDB1, GLUD1, UHRF2, RP13-672B3.5, FLNB, FTH1P24, H2BC8, HEATR1,
RPEP1, RPL7L1P12, AC093616.4, ZNF184, UGGT1, TRIP12, ATMIN, RP11-46A10.6, H2AC17, ZBTB32, MORF4L2, ALDH18A1, RIMBP3C, RP11-174F8.1, MCCD1, H3C2, H4C8, PTPRB, PPEF2, ABCC4, TAS2R50, H2AC8, RP11-453E17.4, WDR38, RELL1,
DIXDC1, IDE, CTNNA1, RPS6KC1, ARFGEF2, H2BC17, RP11-451H23.1, PLEKHG7, H2AC13, ARHGEF28, H3C8, H4C13, RP11-179D22.1, TRAPPC8, H1-4, RP11-359B20.1, DENND5A, TTC21B, NBR1, LY75-CD302, H2AC16, SPATA31H1, RBPMSLP, RP11-504G3.4, AC130709.1,
BOD1, COPB2, H2BC3, CTNNAL1, TBC1D9, H2BP1, USP9X, H2AC15, ZNF613, RHOT1, ZNF572, ASB7, C1orf74, NUTF2P5, SAMM50P1, ACKR5, DYNC1H1, OR2D3, RP11-673D15.8, GPRASP2, MSH3, RP11-689J19.1, RP11-46A10.8, GUSBP9, ZFP90,
RP11-430C7.2, RP11-386I14.3, AKR7A2P1, CTD-2331H12.8, APPBP2, NRG3, CSDE1, ANKRD50, ACTR8, TXLNA, RP11-57K17.1, FSBP, H1-5, H2AC6, PLS3, H2BC14, AC073109.2, RPS3P2, SLC8A3, TTC23, NOX4, RPL7AP65, UBE3C, SNX25, HNRNPLL
